# lysinuric protein intolerance

Organism: Caenorhabditis elegans
Source: Alliance of Genome Resources disease annotations
Evidence codes: IEA electronic annotation

An amino acid metabolic disorder characterized by the body's inability to effectively break down lysine, arginine and ornithine and by renal hyperdiaminoaciduria, especially lysinuria, and by impaired formation of urea with hyperammonemia after protein ingestion. It has material basis in homozygous or compound heterozygous mutation in the amino acid transporter gene SLC7A7 on chromosome 14q11.

Associated genes (2):
- aat-1 (Large neutral amino acids transporter small subunit 1): implicated via orthology, IEA based on SLC7A7 (Hsa), Slc7a7 (Mmu), slc7a7 (Dre)
- aat-3 (Large neutral amino acids transporter small subunit 1): implicated via orthology, IEA based on SLC7A7 (Hsa)

Identifier: DOID:0060439
Synonyms: dibasic amino aciduria II; Hyperdibasic Aminoaciduria; LPI; LPI - Lysinuric Protein Intolerance; SLC7A7-related condition
Parent terms: is a amino acid metabolic disorder
